MP_ADACTYLY
Mus musculus, MSigDB 2026.2.Mm, Mammalian Phenotype Ontology

missing one or more digits, or all digits

Exact source: MP:0000561

Members (6):
Hoxa13, Shh, Sp8, Trp63, Wls, Wnt5a
